Organism: Homo sapiens
Source: Alliance of Genome Resources disease annotations
Evidence codes: IAGP association of genotype and phenotype

Associated genes (1):
- PTH1R (parathyroid hormone 1 receptor): implicated, IAGP

Disease: Jansen's metaphyseal chondrodysplasia
A metaphyseal dysplasia that has material basis in mutation in PTH receptor which results in short-limbed dwarfism.
Identifier: DOID:0080020
Synonyms: Jansen disease; Jansen metaphyseal chondrodysplasia; Jansen metaphyseal dysostosis; Jansen type metaphyseal chondrodysplasia; metaphyseal chondrodysplasia Murk Jansen type
Parent terms: is a autosomal dominant disease; is a metaphyseal dysplasia
